GO term: peptidyl-proline dioxygenase activity
Species: Bos taurus
Database: Gene Ontology annotations
Description: Catalysis of the reaction: peptidyl L-proline + 2-oxoglutarate + O2 = peptidyl hydroxy-L-proline + succinate + CO2.
Identifier: GO:0031543
Parent terms: is a 2-oxoglutarate-dependent dioxygenase activity; is a catalytic activity, acting on a protein
Child terms with annotated genes: procollagen-proline dioxygenase activity (7); peptidyl-proline 3-dioxygenase activity (4); peptidyl-proline 4-dioxygenase activity (8)
Aspect: molecular function
Evidence codes: IBA biological aspect of ancestor; IEA electronic annotation; ISS sequence or structural similarity

Genes annotated directly (1):
- OGFOD1 (2-oxoglutarate and iron dependent oxygenase domain containing 1): enables, IEA; ISS; IBA

Further genes annotated to more specific terms (11):
P4HA3, P4HA1, P3H2, P3H3, EGLN2, P4HA2, P3H1, P4HB, EGLN3, EGLN1, P4HTM
